# Waldenstrom Macroglobulinemia

Organism: Homo sapiens
Source: Enrichr library DisGeNET
Set type: genes associated with a disease
Resource: https://www.disgenet.org

Genes (107):
- MS4A1 (membrane spanning 4-domains A1)
- SYK (spleen associated tyrosine kinase)
- CD22 (CD22 molecule)
- IGHV4-34 (immunoglobulin heavy variable 4-34)
- STAT5A (signal transducer and activator of transcription 5A)
- CCND2 (cyclin D2)
- EGLN3 (egl-9 family hypoxia inducible factor 3)
- IL2RA (interleukin 2 receptor subunit alpha)
- FGFR3 (fibroblast growth factor receptor 3)
- ANXA5 (annexin A5)
- CD70 (CD70 molecule)
- SPIB (Spi-B transcription factor)
- IRF4 (interferon regulatory factor 4)
- CDKN2A (cyclin dependent kinase inhibitor 2A)
- POU2F2 (POU class 2 homeobox 2)
- MIR155 (microRNA 155)
- STOML2 (stomatin like 2)
- IGHV3OR16-7 (immunoglobulin heavy variable 3/OR16-7 (pseudogene))
- MALT1 (MALT1 paracaspase)
- MTOR (mechanistic target of rapamycin kinase)
- BLNK (B cell linker)
- IGH (immunoglobulin heavy locus)
- MIR23B (microRNA 23b)
- CD79A (CD79a molecule)
- TNFSF13 (TNF superfamily member 13)
- AKT1 (AKT serine/threonine kinase 1)
- PAX5 (paired box 5)
- ITGA4 (integrin subunit alpha 4)
- XBP1 (X-box binding protein 1)
- IL4 (interleukin 4)
- TNFSF10 (TNF superfamily member 10)
- IGF1 (insulin like growth factor 1)
- FCGR3A (Fc gamma receptor IIIa)
- IRAK1 (interleukin 1 receptor associated kinase 1)
- SLC35B2 (solute carrier family 35 member B2)
- MIR206 (microRNA 206)
- RTEL1 (regulator of telomere elongation helicase 1)
- MYD88 (MYD88 innate immune signal transduction adaptor)
- CD40LG (CD40 ligand)
- AICDA (activation induced cytidine deaminase)
- KMT2B (lysine methyltransferase 2B)
- IL6 (interleukin 6)
- GLI2 (GLI family zinc finger 2)
- UCHL5 (ubiquitin C-terminal hydrolase L5)
- PXN (paxillin)
- PIK3CD (phosphatidylinositol-4,5-bisphosphate 3-kinase catalytic subunit delta)
- PRIMA1 (proline rich membrane anchor 1)
- CXCR4 (C-X-C motif chemokine receptor 4)
- BCR (BCR activator of RhoGEF and GTPase)
- BLM (BLM RecQ like helicase)
- TP53 (tumor protein p53)
- KMT2D (lysine methyltransferase 2D)
- CD27 (CD27 molecule)
- EFNB2 (ephrin B2)
- MIR363 (microRNA 363)
- NT5E (5'-nucleotidase ecto)
- STAT5B (signal transducer and activator of transcription 5B)
- NOS2 (nitric oxide synthase 2)
- USP14 (ubiquitin specific peptidase 14)
- EGLN1 (egl-9 family hypoxia inducible factor 1)
- LOC102723407 (immunoglobulin heavy variable 4-38-2-like)
- BCL6 (BCL6 transcription repressor)
- CDR3 (Cerebellar degeneration-related autoantigen-3)
- NOS1 (nitric oxide synthase 1)
- BTK (Bruton tyrosine kinase)
- ZHX2 (zinc fingers and homeoboxes 2)
- BSG (basigin (Ok blood group))
- POU2F1 (POU class 2 homeobox 1)
- CLEC12A (C-type lectin domain family 12 member A)
- COLEC10 (collectin subfamily member 10)
- FCER2 (Fc epsilon receptor II)
- CCND1 (cyclin D1)
- ISG20 (interferon stimulated exonuclease gene 20)
- HAS1 (hyaluronan synthase 1)
- CXCL12 (C-X-C motif chemokine ligand 12)
- SOAT1 (sterol O-acyltransferase 1)
- TNF (tumor necrosis factor)
- IL10 (interleukin 10)
- BCL2 (BCL2 apoptosis regulator)
- HAS2 (hyaluronan synthase 2)
- SLC3A2 (solute carrier family 3 member 2)
- SLC28A1 (solute carrier family 28 member 1)
- CD19 (CD19 molecule)
- CCND3 (cyclin D3)
- TP73 (tumor protein p73)
- PTPRC (protein tyrosine phosphatase receptor type C)
- BCL9 (BCL9 transcription coactivator)
- MYC (MYC proto-oncogene, bHLH transcription factor)
- MCL1 (MCL1 apoptosis regulator, BCL2 family member)
- BACH2 (BACH transcriptional regulator 2)
- POU2AF1 (POU class 2 homeobox associating factor 1)
- ANP32B (acidic nuclear phosphoprotein 32 family member B)
- PRKCD (protein kinase C delta)
- RAF1 (Raf-1 proto-oncogene, serine/threonine kinase)
- HMMR (hyaluronan mediated motility receptor)
- IL1B (interleukin 1 beta)
- TNFSF13B (TNF superfamily member 13b)
- IGHV3-23 (immunoglobulin heavy variable 3-23)
- HAS3 (hyaluronan synthase 3)
- KRT20 (keratin 20)
- LEF1 (lymphoid enhancer binding factor 1)
- IL4R (interleukin 4 receptor)
- CD52 (CD52 molecule)
- ITGAM (integrin subunit alpha M)
- TNFRSF13C (TNF receptor superfamily member 13C)
- IGHV3-69-1 (immunoglobulin heavy variable 3-69-1 (pseudogene))
- ARHGAP24 (Rho GTPase activating protein 24)
